microRNA: hsa-miR-4750-5p
Species: Homo sapiens
Database: DIANA-TarBase v9

Targets supported by qCLASH (2):
MT-ATP6, MT-CYB
